cellular response to blue light
Saccharomyces cerevisiae S288C, Gene Ontology annotations

Any process that results in a change in state or activity of a cell (in terms of movement, secretion, enzyme production, gene expression, etc.) as a result of a blue light stimulus. Blue light is electromagnetic radiation with a wavelength of between 440 and 500nm.

Identifier: GO:0071483
Synonyms: cellular response to blue light stimulus
Parent terms: is a response to blue light; is a cellular response to light stimulus
Aspect: biological process
Evidence codes: IDA direct assay

Genes annotated directly (1):
- CRZ1 (DNA-binding transcription factor CRZ1): involved in, IDA PMID:23335962
